peroxiredoxin activity
Pseudomonas aeruginosa PAO1, Gene Ontology annotations

Catalysis of the reaction: [protein]-dithol + ROOH = [protein]-disulfide + H2O + ROH.

Identifier: GO:0051920
Synonyms: PRDX activity; Prx activity
Parent terms: is a peroxidase activity
Child terms with annotated genes: NADH-dependent peroxiredoxin activity (2); thioredoxin-dependent peroxiredoxin activity (5)
Aspect: molecular function
Evidence codes: IBA biological aspect of ancestor; IEA electronic annotation

Genes annotated directly (1):
- osmC (osmotically inducible protein OsmC): enables, IBA

Genes annotated directly: enables, IEA (4):
PA0848, PA3529, ahpC, PA3450

Further genes annotated to more specific terms (3):
- bcp (bacterioferritin comigratory protein)
- ahpF (alkyl hydroperoxide reductase)
- tpx (2-Cys peroxiredoxin)
